RNF180 (Homo sapiens): relations recorded in curated interaction databases

RNF180 interacts with AGRN (BioGRID) [PMID 29872149]; KIF20A (BioGRID) [PMID 31586073]; LYN (BioGRID) [PMID 23503679]; PLK2 (BioGRID) [PMID 33482186]; RAD51 (BioGRID) [PMID 34998818]; SFN (IntAct) [PMID 36931259]; YWHAE (IntAct) [PMID 36931259]; ZIC2 (BioGRID) [PMID 18363970].